GO term: phototransduction, visible light
Species: Xenopus tropicalis
Database: Gene Ontology annotations
Description: The sequence of reactions within a cell required to convert absorbed photons from visible light into a molecular signal. A visible light stimulus is electromagnetic radiation that can be perceived visually by an organism; for organisms lacking a visual system, this can be defined as light with a wavelength within the range 380 to 780 nm.
Identifier: GO:0007603
Synonyms: visual cascade; visual transduction
Parent terms: is a phototransduction; is a detection of visible light
Aspect: biological process
Evidence codes: IBA biological aspect of ancestor; ISS sequence or structural similarity

Genes annotated directly (3):
- gna11 (guanine nucleotide binding protein (G protein), alpha 11 (Gq class)): acts upstream of or within, ISS (occurs in pinealocyte)
- gnaq (guanine nucleotide binding protein (G protein), q polypeptide): acts upstream of or within, ISS (occurs in pinealocyte)
- gnat1 (guanine nucleotide binding protein (G protein), alpha transducing activity polypeptide 1): involved in, IBA
